Organism: Homo sapiens
Source: Enrichr library Azimuth 2023
Set type: marker genes of a cell type
Resource: https://azimuth.hubmapconsortium.org/

Genes (9):
- GZMK (granzyme K)
- SLC4A10 (solute carrier family 4 member 10)
- NCR3 (natural cytotoxicity triggering receptor 3)
- DUSP2 (dual specificity phosphatase 2)
- IL7R (interleukin 7 receptor)
- NKG7 (natural killer cell granule protein 7)
- KLRG1 (killer cell lectin like receptor G1)
- CEBPD (CCAAT enhancer binding protein delta)
- CTSW (cathepsin W)

Gene list: PBMC-L3-Mucosal Associated Invariant T
